miR-316-5p
Drosophila melanogaster, TargetScan Fly 7.2

Method: predicted from conserved seed matches in 3' UTRs; 8mer sites are usually the strongest, then 7mer-m8 and 7mer-A1

Predicted targets whose best site is 7mer-a1 (98):
5-HT2B, Abl, Ace, Agpat1, alphaTub84B, Amun, babos, bbc, be, Bicra, bt, Ca-beta, Ccm3, CG10097, CG11634, CG1208, CG13384, CG14441, CG14687, CG14829, CG15236, CG16953, CG17154, CG17841, CG2218,
CG3036, CG32264, CG32333, CG33307, CG34293, CG34300, CG34357, CG4239, CG43230, CG43367, CG46385, CG4945, CG5181, CG5273, CG5953, CG6527, CG8298, CG8500, CG9636, CheA86a, cm, cN-IIIB, DAAM, DCTN1-p150, DopEcR,
drl, eIF4G2, Eip63E, Evi5, heph, htt, inaF-D, kek6, Lnk, Lrr47, msi, mthl10, Mur2B, Myd88, Nct, Ndfip, nej, nes, NetB, Nlp, Nplp1, Octalpha2R, Opa1, para, Pdp1,
ps, rb, RhoGAP92B, rst, Shab, SK, SLC22A, Smox, Syx13, Tab2, temp, Tes, TfIIS, tkv, trn, trv, Unr, Urod, Vha44, VhaPPA1-1, w-cup, y, ZnT63C

Predicted targets whose best site is 7mer-m8 (121):
- 18w (18 wheeler)
- ATP6AP2 (ATPase H+ transporting accessory protein 2)
- ATP7 (ATP7)
- Axud1 (AXIN1 up-regulated 1)
- babo (baboon)
- blot (bloated tubules)
- Cad87A (Cadherin 87A)
- Calx (Na/Ca-exchange protein)
- CdGAPr (Cd GTPase activating protein-related)
- CG11000 (uncharacterized protein)
- CG11360 (uncharacterized protein)
- CG12576 (uncharacterized protein)
- CG12605 (uncharacterized protein)
- CG13313 (uncharacterized protein)
- CG13344 (uncharacterized protein)
- CG1513 (uncharacterized protein)
- CG15465 (uncharacterized protein)
- CG15498 (uncharacterized protein)
- CG15673 (uncharacterized protein)
- CG18265 (uncharacterized protein)
- CG30177 (uncharacterized protein)
- CG30271 (uncharacterized protein)
- CG31145 (uncharacterized protein)
- CG32085 (uncharacterized protein)
- CG32152 (uncharacterized protein)
- CG3857 (uncharacterized protein)
- CG42663 (uncharacterized protein)
- CG4393 (uncharacterized protein)
- CG45002 (uncharacterized protein)
- CG45099 (uncharacterized protein)
- CG4615 (uncharacterized protein)
- CG46319 (uncharacterized protein)
- CG46320 (uncharacterized protein)
- CG4911 (uncharacterized protein)
- CG5151 (uncharacterized protein)
- CG5554 (uncharacterized protein)
- CG9171 (uncharacterized protein)
- CG9257 (uncharacterized protein)
- CG9674 (uncharacterized protein)
- cnir (cornichon related)
- comm2 (comm2)
- Cyp9b1 (Cytochrome P450 9b1)
- DIP-beta (Dpr-interacting protein beta)
- DIP-zeta (Dpr-interacting protein zeta)
- disp (dispatched)
- dpr15 (defective proboscis extension response 15)
- dx (deltex)
- EcR (Ecdysone receptor)
- Ect3 (Ectoderm-expressed 3)
- Fas2 (Fasciclin 2)
- Fs(2)Ket (Female sterile (2) Ketel)
- Fur1 (Furin 1)
- gce (germ cell-expressed bHLH-PAS)
- GluClalpha (Glutamate-gated chloride channel subunit alpha)
- Glut4EF (Glucose transporter 4 enhancer factor)
- grk (gurken)
- GstS1 (Glutathione S transferase S1)
- ham (hamlet)
- Hip14 (Huntingtin-interacting protein 14)
- HP1b (Heterochromatin Protein 1b)
- Hr39 (Hormone receptor-like in 39)
- Hr4 (Hormone receptor 4)
- hzg (herzog)
- InR (Insulin-like receptor)
- jeb (jelly belly)
- Kat60 (Katanin 60)
- Kul (Kuzbanian-like)
- l(1)G0289 (lethal (1) G0289)
- l(1)G0469 (lethal (1) G0469)
- l(2)k05819 (lethal (2) k05819)
- loaf (lost and found)
- Mad (Mothers against dpp)
- mahe (maheshvara)
- moody (moody)
- mRpL21 (mitochondrial ribosomal protein L21)
- mrt (martik)
- mub (mushroom-body expressed)
- mura (murashka)
- neur (neuralized)
- NFAT (NFAT nuclear factor)
- nkd (naked cuticle)
- nord (nord)
- numb (numb)
- olf413 (olf413)
- orb (oo18 RNA-binding protein)
- otp (orthopedia)
- pan (pangolin)
- Patronin (patronin)
- Pcyt1 (Phosphocholine cytidylyltransferase 1)
- peb (pebbled)
- pen-2 (presenilin enhancer)
- pHCl-1 (pH-sensitive chloride channel 1)
- Phs (Phaser)
- pnr (pannier)
- pod1 (pod1 coronin)
- RabGGTb (Rab geranylgeranyltransferase subunit beta)
- RalGPS (Ral GEF with PH domain and SH3 binding motif)
- Rbp6 (RNA-binding protein 6)
- Rbp9 (RNA-binding protein 9)
- RluA-1 (RluA pseudouridine synthase 1)
- scrt (scratch)
- Sema1a (Semaphorin 1a)
- sff (sugar-free frosting)
- shg (shotgun)
- side-II (sidestep II)
- side-III (sidestep III)
- side-V (sidestep V)
- sif (still life)
- siz (schizo)
- sp3 (spermathreecae)
- spdo (sanpodo)
- Spp (Signal peptide peptidase)
- tai (taiman)
- Tet (Ten-Eleven Translocation (TET) family protein)
- Tpst (Tyrosylprotein sulfotransferase)
- TyrR (Tyramine receptor)
- Ubc2 (Ubiquitin conjugating enzyme 2)
- Ubqn (Ubiquilin)
- Uros1 (Uroporphyrinogen III synthase 1)
- X11L (X11L)
- zld (zelda)

Predicted targets whose best site is 8mer (139):
Adar, alka, AP-1gamma, Arl6IP1, Arms, baz, bru1, CARPB, CG10621, CG13868, CG14985, CG14995, CG1636, CG16779, CG18135, CG18659, CG2617, CG31342, CG3149, CG32121, CG32795, CG3655, CG42613, CG43732, CG44098,
CG44428, CG4452, CG4511, CG4658, CG5466, CG6656, CG8915, CG8924, chinmo, chn, cib, Clic, Cph, Crag, Ctr1A, CycA, dsd, ebo, Edc3, eEF1alpha2, Eip93F, ens, eys, FMRFaR, form3,
Galphai, Ggamma30A, Glut1, Gmap, gpp, Grip84, Gs1, H, hbs, hlk, hth, inv, Inx2, Kah, Klp10A, klu, ksr, Kua, LIMK1, mAChR-A, Mcm7, melt, Mes2, Naa20B, Naam,
nebu, Nedd4, net, Nin, nito, Notum, Nrx-1, nudE, Oct-TyrR, ogre, Orai, orb2, Picot, PIG-L, PIG-O, Pino, Pkc53E, Pp1alpha-96A, PpD3, PpV, Prat, Qsox1, RagA-B, RanBP3, rdgC,
retn, RhoGAP18B, S6k, sbb, sbm, SCaMC, Sec15, Sec22, Sf3b3, Sh3beta, shep, shot, sigmar, sina, Sln, sm, Srpk79D, SuUR, svp, Syn, Syx7, Tango5, TfIIA-L, ths, Tis11,
Tlk, tmod, Tsp86D, TyrRII, Ubr3, Ugt302K1, Ugt316A1, Unc-76, Usp16-45, Vha14-2, Vha68-2, vlc, Vps13B, yrt
